deoxyribonucleoside triphosphate catabolic process
Arabidopsis thaliana, Gene Ontology annotations

The chemical reactions and pathways resulting in the breakdown of a deoxyribonucleoside triphosphate, a compound consisting of a nucleobase linked to a deoxyribose sugar esterified with triphosphate on the sugar.

Identifier: GO:0009204
Synonyms: deoxyribonucleoside triphosphate breakdown; deoxyribonucleoside triphosphate catabolism; deoxyribonucleoside triphosphate degradation
Parent terms: is a nucleotide catabolic process; is a deoxyribonucleoside triphosphate metabolic process; is a deoxyribose phosphate catabolic process
Child terms with annotated genes: dGTP catabolic process (3); dCTP catabolic process (1); dUTP catabolic process (1)
Aspect: biological process
Evidence codes: IEA electronic annotation

Genes annotated directly (1):
- AT4G13720 (Inosine triphosphate pyrophosphatase family protein): involved in, IEA

Further genes annotated to more specific terms (5):
AT3G25400 AT5G40270 AT5G40290 DUT1 NUDX1
